Phenotype: maternal effect morphology variant
Species: Caenorhabditis elegans
Database: WormBase phenotype annotations
Description: Any variation in the form, structure or composition of any part of an animal caused by the perturbation of maternal gene products that are contributed to oogenesis and are required during embryogenesis.
Identifier: WBPhenotype:0002458
Parent terms: is a organism morphology variant

Genes whose perturbation gives this phenotype (1):
- emb-4 (AAA_12 domain-containing protein;DNA2/NAM7 helicase-like C-terminal domain-containing protein;Intron-binding protein aquarius): (RNAi) WBPaper00028578
